DAPK1 (Homo sapiens): relations recorded in MSigDB transcription factor motif sets

DAPK1 has its expression controlled by CEBPA; HSF1; LEF1; TAL1; TCF3; TCF4; ZBTB18.